Disease: Burn-McKeown syndrome
Species: Rattus norvegicus
Database: Rat Genome Database disease ontology annotations
Description: A syndrome that is characterized by bilateral choanal atresia, cranio-facial dysmorphism, hearing loss, heart abnormalities, and short stature.
Identifier: DOID:0080695
Synonyms: bilateral choanal atresia, cardiac defects, deafness, and dysmorphic appearance; BMKS; choanal atresia - deafness - cardiac defects - dysmorphism syndrome; CHOANAL ATRESIA-HEARING LOSS-CARDIAC DEFECTS-CRANIOFACIAL DYSMORPHISM SYNDROME; TXNL4A-RELATED CONDITION
Parent terms: is a syndrome; is a Oculootofacial Dysplasia; is a Facies; is a Deafness; is a choanal atresia
Evidence codes: ISO sequence orthology

Genes annotated directly (1):
- Txnl4a (thioredoxin-like 4A): ISO from CTD; ISO from OMIM; ISO from ClinVar PMID:25434003; 2 more
